Organism: Xenopus laevis
Source: Alliance of Genome Resources disease annotations
Evidence codes: IEA electronic annotation

Associated genes (2):
- ptch1.L (patched 1 L homeolog): implicated via orthology, IEA based on PTCH1 (Hsa)
- ptch1.S (patched 1 S homeolog): implicated via orthology, IEA based on PTCH1 (Hsa)

Disease: nevoid basal cell carcinoma syndrome 1
A nevoid basal cell carcinoma syndrome that has material basis in heterozygous mutation in the PTCH1 gene on chromosome 9q22.
Identifier: DOID:0070365
Synonyms: basal cell nevus syndrome 1; BCNS1
Parent terms: is a autosomal dominant disease; is a nevoid basal cell carcinoma syndrome
